Organism: Rattus norvegicus
Source: Gene Ontology annotations
Aspect: biological process
Evidence codes: IDA direct assay

Genes annotated directly (2):
- Npff (neuropeptide FF-amide peptide precursor): involved in, IDA PMID:1704109
- Cartpt (CART prepropeptide): involved in, IDA PMID:16443761

GO term: somatostatin secretion
The regulated release of somatostatin from secretory granules in the D cells of the pancreas.
Identifier: GO:0070253
Parent terms: is a peptide hormone secretion
